# Abnormal Cornea Epithelium Morphology MP:0006000

Organism: Mus musculus
Source: Enrichr library MGI Mammalian Phenotype Level 4 2024
Set type: genes associated with a phenotype
Resource: http://www.informatics.jax.org/

Genes (31):
- Inhbb (inhibin beta-B)
- Grip1 (glutamate receptor interacting protein 1)
- Plg (plasminogen)
- Lgr4 (leucine-rich repeat-containing G protein-coupled receptor 4)
- Dstn (destrin)
- Foxc1 (forkhead box C1)
- Krt4 (keratin 4)
- Col8a2 (collagen, type VIII, alpha 2)
- Adcyap1 (adenylate cyclase activating polypeptide 1)
- Pax6 (paired box 6)
- Klhl20 (kelch-like 20)
- Eda (ectodysplasin-A)
- Foxe3 (forkhead box E3)
- Pltp (phospholipid transfer protein)
- Aqp5 (aquaporin 5)
- Col18a1 (collagen, type XVIII, alpha 1)
- Sod1 (superoxide dismutase 1, soluble)
- Arsb (arylsulfatase B)
- Abcb5 (ATP-binding cassette, sub-family B member 5)
- Gsdma (gasdermin A)
- Krt12 (keratin 12)
- TP63
- Ash1l (ASH1 like histone lysine methyltransferase)
- Nrtn (neurturin)
- Ctnnb1 (catenin beta 1)
- Thbs1 (thrombospondin 1)
- Dkk2 (dickkopf WNT signaling pathway inhibitor 2)
- Slc4a11 (solute carrier family 4, sodium bicarbonate transporter-like, member 11)
- Adam17 (a disintegrin and metallopeptidase domain 17)
- Limk2 (LIM domain kinase 2)
- Ace2 (angiotensin converting enzyme 2)
